Organism: Homo sapiens
Source: ChEA3 tissue library, muscle
Content: genes co-expressed with the factor in samples of this tissue

Co-expressed genes (300):
SLC22A5, IL6R, LONRF3, CHMP1B, KRT1, HDAC4, KRT15, KRT13, KRT5, RPL18AP2, SCEL, TRIM29, KRTDAP, ETS2, KRT4, SIK2, IVL, AC017028.1, FAM181A, CYREN, SACK1C, CCL19, PPARGC1A, PCNT, A2ML1,
EDAR, EVPL, FOXN1, PDK4, RREB1, PRODH, PFKFB3, ACACB, TMEM140, FOXO1, ZBTB16, TP63, KRT10, HNRNPA1P66, HS3ST6, TBC1D8, CERS3, SMG1, KDM7A, PPM1L, DSG1, MMRN1, ATP6V0A1, PDE4D, SPRR3,
MPPED1, DENND4A, GRHL3, DCT, OSBPL6, SLC10A6, HEMK1, MPZL2, GTF2IRD1, RP11-17G11.1, MUC15, DPEP2, WDR91, BMPR1AP1, FOXN4, F5, ADPRHL1, SLC19A2, PLEKHG1, KIAA1217, ZBTB43, AC012066.1, WIF1, RP11-40A7.2, RP11-188C12.2,
STAG3, ABCC5, DOC2B, AMPD3, SLC7A6, S100A14, AP000925.2, ZZEF1, UCN, FAM193A, ZBTB48, USP31, EIF4E2P1, SLC43A2, MESTP1, SLC7A5P2, NSUN4, RORA, ETF1P2, ARPP21, MAST4, IP6K3, KAT6A, DSC1, FAM13A,
BMAL1, AFF1, LINC01347, SLC52A1, APOLD1, CTD-3088G3.8, SMG1P4, RP11-288H12.3, CTD-2146O16.1, CCL21, MCF2L, RLIMP1, CPEB4, LYPD3, RALGAPA2, SFXN5, USP54, ZBTB38, MPV17L, PSME4, ANGPT2, STON2, SLCO4A1, DUOX1, AC007136.1,
DNHD1, CFAP100, RP11-44D5.1, NR4A3, FAT2, PHYKPL, ANO2, TMCC3, CLIP1, CFLAR, PRKCE, CCDC57, ARHGAP26, BCL11B, SPEN, RYKP1, ZNF331, PPFIBP2, ZCCHC2, NPIPB4, ELF5, SMG1P1, SYTL3, ARID1B, AP4S1,
AP000347.2, RP11-392A14.9, ZNF586, AMOTL1, CAPNS2, SMYD4, ZXDC, UNGP3, SYNE2, RP11-274B21.1, GUSBP3, KANK1, GS1-115G20.2, LPIN1, KMT2C, MED28, RP11-16E23.4, ZNF962P, SMG1P5, SVIL, RP11-426K3.1, CIITA, FOSL2, ZCCHC8, EFCAB7,
PCF11, CICP14, MYO18A, TAF1, USP6, AKAP13, FLCN, CYP4B1, MPO, NPIPB9, RAPGEF5, FMNL2, FBXO32, EYA4, MAP2K6, IGHVII-30-43, GABPB2, CD163, IGFL1, POLR3E, COL17A1, PLA2G6, MDM4, CEP68, LRRC37A2,
RC3H1, LGALS7B, CCDC17, MEGF11, ARHGEF7, RP11-19G24.1, PRDM2, AC016734.2, SMG1P3, CICP27, SLC16A10, CBFA2T2, RP11-613M10.8, PKD1P6, RP11-648O15.1, SF3A3P2, SIK3, C5AR1, MAP4K1, PFKFB2, SRGAP3, DNAH1, HELZ, PGLYRP4, SYCP3,
SLC25A18, VPS13D, DDI2, RP13-39P12.2, VWA2, BPIFB1, BEST3, CLMN, RP11-346I3.2, KLHL30, DUOXA1, CH17-60O17.11, IGHVII-44-2D, ABCA5, SPATA31G1, WHAMM, CES3, LRMDA, TANGO2, PCDHGA8, MDN1, LRCH3, ESR2, MKNK1, RP11-2H8.4,
SFI1, F2RL3, HECTD4, NODAL, NSFP1, SSH2, UNC13D, ZNF438, HERC2, RBM15, SLCO2B1, PTCH1, SERPINB5, ARL17B, RP11-252A24.2, AC013474.4, RP4-744I24.4, PEX5L, CATIP, RTP3, SPARCL1, UBR5, TCF4, NEDD4L, ZSCAN5A,
KCNN3, DIP2A, GJB6, SNRK, ECPAS, KARS1P3, ZNF460, TP53AIP1, LRRK2, TUT4, LRRC37A3, DYDC1, PDE7A, AC004953.1, GIGYF2, GIMAP2, MAP3K14, ASH1L, CARD8, UBR4, DLL4, YWHAQP5, PRG3, CHD2, TNRC6B

Transcription factor: ZNF750 (zinc finger protein 750)
